Organism: Homo sapiens
Source: Harmonizome dataset GO Cellular Component Annotations 2025
Set type: cellular component
Association: gene-cellular component associations from curated gene annotations
Measurement: association by literature curation

Genes (7):
- ANKFY1 (ankyrin repeat and FYVE domain containing 1)
- APPL1 (adaptor protein, phosphotyrosine interacting with PH domain and leucine zipper 1)
- APPL2 (adaptor protein, phosphotyrosine interacting with PH domain and leucine zipper 2)
- CARMIL1 (capping protein regulator and myosin 1 linker 1)
- CARMIL2 (capping protein regulator and myosin 1 linker 2)
- CLIP1 (CAP-Gly domain containing linker protein 1)
- MMP14 (matrix metallopeptidase 14)

Set: pinosome
A membrane-bounded, uncoated intracellular vesicle formed by the process of pinocytosis. (Gene Ontology, GO_0044352)
Link: http://amigo.geneontology.org/amigo/term/GO:0044352
